Organism: Homo sapiens
Source: HGNC gene groups

Members (6):
MPDU1, SLC66A1, SLC66A2, SLC66A3, SLC66A1LP, CTNS

Gene group: Solute carrier family 66 (SLC66)
References: PMID:30177408.
Identifier: HGNC group 2215
Parent terms: subgroup of Solute carrier families (SLC)
